# PMC8994282-40360 2022 561 MOESM1 ESM.docx-1-BUB1B BUB1B

Organism: Homo sapiens
Source: Enrichr library Rummagene kinases
Set type: gene sets mined from supplementary tables of open-access papers
Resource: https://rummagene.com/

Genes (100):
- ANP32E (acidic nuclear phosphoprotein 32 family member E)
- ARHGAP11A (Rho GTPase activating protein 11A)
- ASPM (assembly factor for spindle microtubules)
- ATAD2 (ATPase family AAA domain containing 2)
- AURKA (aurora kinase A)
- AURKB (aurora kinase B)
- BIRC5 (baculoviral IAP repeat containing 5)
- BLM (BLM RecQ like helicase)
- BORA (BORA aurora kinase A activator)
- BRCA1 (BRCA1 DNA repair associated)
- BUB1 (BUB1 mitotic checkpoint serine/threonine kinase)
- CCDC150 (coiled-coil domain containing 150)
- CCNA2 (cyclin A2)
- CCNB1 (cyclin B1)
- CCNB2 (cyclin B2)
- CDC20 (cell division cycle 20)
- CDC25A (cell division cycle 25A)
- CDC25C (cell division cycle 25C)
- CDCA2 (cell division cycle associated 2)
- CDCA3 (cell division cycle associated 3)
- CDCA7 (cell division cycle associated 7)
- CDCA8 (cell division cycle associated 8)
- CDKN3 (cyclin dependent kinase inhibitor 3)
- CENPE (centromere protein E)
- CENPF (centromere protein F)
- CENPL (centromere protein L)
- CENPN (centromere protein N)
- CENPO (centromere protein O)
- CEP55 (centrosomal protein 55)
- CHEK1 (checkpoint kinase 1)
- CIP2A (cellular inhibitor of PP2A)
- CIT (citron rho-interacting serine/threonine kinase)
- CKAP2L (cytoskeleton associated protein 2L)
- DEPDC1 (DEP domain containing 1)
- DEPDC1B (DEP domain containing 1B)
- DIAPH3 (diaphanous related formin 3)
- DLGAP5 (DLG associated protein 5)
- DTL (denticleless E3 ubiquitin protein ligase adapter)
- ESPL1 (extra spindle pole bodies like 1, separase)
- EXO1 (exonuclease 1)
- FBXO5 (F-box protein 5)
- GINS3 (GINS complex subunit 3)
- GTSE1 (G2 and S-phase expressed 1)
- H2AX (H2A.X variant histone)
- HAUS6 (HAUS augmin like complex subunit 6)
- HAUS8 (HAUS augmin like complex subunit 8)
- HJURP (Holliday junction recognition protein)
- HMMR (hyaluronan mediated motility receptor)
- INCENP (inner centromere protein)
- KIF11 (kinesin family member 11)
- KIF14 (kinesin family member 14)
- KIF15 (kinesin family member 15)
- KIF18A (kinesin family member 18A)
- KIF20A (kinesin family member 20A)
- KIF2C (kinesin family member 2C)
- KIF4A (kinesin family member 4A)
- KIF4B (kinesin family member 4B)
- KIFC1 (kinesin family member C1)
- LMNB1 (lamin B1)
- MAD2L1 (mitotic arrest deficient 2 like 1)
- MCM5 (minichromosome maintenance complex component 5)
- MCM7 (minichromosome maintenance complex component 7)
- MDC1 (mediator of DNA damage checkpoint 1)
- NCAPH (non-SMC condensin I complex subunit H)
- NDC80 (NDC80 kinetochore complex component)
- NEIL3 (nei like DNA glycosylase 3)
- NEK2 (NIMA related kinase 2)
- NUF2 (NUF2 component of NDC80 kinetochore complex)
- NUP35 (nucleoporin 35)
- NUSAP1 (nucleolar and spindle associated protein 1)
- PBK (PDZ binding kinase)
- PIMREG (PICALM interacting mitotic regulator)
- PLK1 (polo like kinase 1)
- PLK4 (polo like kinase 4)
- PRC1 (protein regulator of cytokinesis 1)
- PRR11 (proline rich 11)
- RACGAP1 (Rac GTPase activating protein 1)
- RAD51AP1 (RAD51 associated protein 1)
- RAD54L (RAD54 like)
- RFC3 (replication factor C subunit 3)
- RFC5 (replication factor C subunit 5)
- RRM2 (ribonucleotide reductase regulatory subunit M2)
- SACK1D (scaffolding CK1 anchoring protein D)
- SCLT1 (sodium channel and clathrin linker 1)
- SGO1 (shugoshin 1)
- SGO2 (shugoshin 2)
- SHCBP1 (SHC binding and spindle associated 1)
- SKA3 (spindle and kinetochore associated complex subunit 3)
- SMC4 (structural maintenance of chromosomes 4)
- SPAG5 (sperm associated antigen 5)
- SPC25 (SPC25 component of NDC80 kinetochore complex)
- SPDL1 (spindle apparatus coiled-coil protein 1)
- STIL (STIL centriolar assembly protein)
- TICRR (TOPBP1 interacting checkpoint and replication regulator)
- TMPO (thymopoietin)
- TPX2 (TPX2 microtubule nucleation factor)
- TROAP (trophinin associated protein)
- TTK (TTK protein kinase)
- UBE2T (ubiquitin conjugating enzyme E2 T)
- WDHD1 (WD repeat and HMG-box DNA binding protein 1)

Study: PMC8994282
